# Wdr5

Organism: Mus musculus
Source: miEAA, TransmiR Transcription factors precursor

microRNAs (326):
mmu-mir-7036a, mmu-mir-7020, mmu-mir-7237, mmu-mir-6954, mmu-mir-186, mmu-mir-7008, mmu-mir-5100, mmu-mir-5121, mmu-mir-6911, mmu-mir-6988, mmu-mir-1839, mmu-mir-6959, mmu-mir-7089, mmu-mir-7033, mmu-mir-1970c, mmu-mir-709, mmu-mir-1291, mmu-mir-7220, mmu-mir-6977, mmu-mir-27b, mmu-mir-7054, mmu-mir-6960, mmu-mir-12185, mmu-mir-6998, mmu-mir-7687,
mmu-mir-7064, mmu-mir-301a, mmu-mir-6904, mmu-mir-1938, mmu-mir-3077, mmu-mir-3061, mmu-mir-210, mmu-mir-6912, mmu-mir-191, mmu-mir-6947, mmu-mir-688, mmu-mir-6955, mmu-mir-6970, mmu-mir-3094, mmu-mir-3084-1, mmu-mir-5136, mmu-mir-3960, mmu-mir-101b, mmu-mir-8101, mmu-mir-7667, mmu-mir-713, mmu-mir-505, mmu-mir-30e, mmu-mir-7675, mmu-mir-692-1,
mmu-mir-3082, mmu-mir-7036b, mmu-mir-7672, mmu-mir-8092, mmu-mir-8105, mmu-mir-8111, mmu-mir-6769b, mmu-mir-3069, mmu-mir-7225, mmu-mir-491, mmu-mir-706, mmu-mir-107, mmu-mir-1964, mmu-mir-7068, mmu-mir-7085, mmu-mir-6924, mmu-mir-6975, mmu-mir-2861, mmu-mir-3086, mmu-mir-92b, mmu-mir-7668, mmu-mir-568, mmu-mir-32, mmu-mir-331, mmu-mir-7065,
mmu-mir-702, mmu-mir-8107, mmu-mir-5129, mmu-mir-101a, mmu-mir-719, mmu-mir-5620, mmu-mir-6958, mmu-mir-3473e, mmu-mir-7049, mmu-mir-3057, mmu-mir-9b-2, mmu-mir-6928, mmu-mir-1960, mmu-mir-140, mmu-mir-7663, mmu-mir-7053, mmu-mir-7647, mmu-mir-1843b, mmu-mir-7073, mmu-mir-7b, mmu-mir-25, mmu-mir-7674, mmu-mir-33, mmu-mir-3473d, mmu-mir-6931,
mmu-mir-6986, mmu-mir-3535, mmu-mir-22, mmu-mir-146b, mmu-mir-6966, mmu-mir-7227, mmu-mir-5113, mmu-mir-877, mmu-mir-425, mmu-mir-3091, mmu-mir-1929, mmu-mir-7219, mmu-mir-6236, mmu-mir-155, mmu-mir-677, mmu-mir-5615-1, mmu-mir-1192, mmu-mir-6922, mmu-mir-5104b, mmu-mir-704, mmu-mir-7021, mmu-mir-1955, mmu-mir-342, mmu-mir-7061, mmu-mir-7071,
mmu-mir-3062, mmu-mir-7055, mmu-mir-6976, mmu-mir-7042, mmu-mir-1951, mmu-mir-695, mmu-mir-7057, mmu-mir-7032, mmu-mir-7037, mmu-mir-7023, mmu-mir-1893, mmu-mir-1967, mmu-mir-3098, mmu-mir-6541, mmu-mir-12197, mmu-mir-339, mmu-mir-1982, mmu-mir-3084-2, mmu-mir-6979, mmu-mir-28a, mmu-mir-1898, mmu-mir-6905, mmu-mir-3104, mmu-mir-6418, mmu-mir-3112,
mmu-mir-3103, mmu-mir-6971, mmu-mir-1892, mmu-mir-93, mmu-mir-7090, mmu-mir-6948, mmu-mir-6407, mmu-mir-7119, mmu-mir-128-1, mmu-mir-6908, mmu-mir-7017, mmu-mir-148b, mmu-mir-3066, mmu-mir-7088, mmu-mir-8093, mmu-mir-7648, mmu-mir-1198, mmu-mir-6910, mmu-mir-3083b, mmu-mir-8094, mmu-mir-8116, mmu-mir-30c-1, mmu-mir-7661, mmu-mir-181a-1, mmu-mir-7048,
mmu-mir-320, mmu-mir-707, mmu-mir-7671, mmu-mir-6538, mmu-mir-7658, mmu-mir-6946, mmu-mir-8102, mmu-mir-3471-1, mmu-mir-7003, mmu-mir-6999, mmu-mir-664, mmu-mir-343, mmu-mir-5135, mmu-mir-1947, mmu-mir-6987, mmu-mir-7051, mmu-mir-1894, mmu-mir-1930, mmu-mir-7027, mmu-mir-7081, mmu-mir-7067, mmu-mir-7070, mmu-mir-6930, mmu-mir-23b, mmu-mir-8118,
mmu-mir-3101, mmu-mir-26b, mmu-mir-6982, mmu-mir-6399, mmu-mir-7024, mmu-mir-361, mmu-mir-6897, mmu-mir-761, mmu-mir-6933, mmu-mir-7013, mmu-mir-3971, mmu-mir-1934, mmu-mir-1956, mmu-mir-7012, mmu-mir-7034, mmu-mir-6916, mmu-mir-6943, mmu-mir-5619, mmu-mir-6984, mmu-mir-7002, mmu-mir-7069, mmu-mir-185, mmu-mir-6913, mmu-mir-3618, mmu-mir-6902,
mmu-mir-16-2, mmu-mir-7115, mmu-mir-6952, mmu-mir-7646, mmu-mir-8120, mmu-mir-3064, mmu-mir-12192, mmu-mir-3474, mmu-mir-6926, mmu-mir-3473g, mmu-mir-12193, mmu-mir-1933, mmu-mir-697, mmu-mir-872, mmu-mir-423, mmu-mir-345, mmu-mir-12187, mmu-mir-6359, mmu-mir-497b, mmu-mir-1306, mmu-mir-686, mmu-mir-12191, mmu-mir-678, mmu-mir-7052, mmu-mir-15b,
mmu-mir-6898, mmu-mir-101c, mmu-mir-484, mmu-mir-7038, mmu-mir-7670, mmu-mir-6936, mmu-mir-106b, mmu-mir-6921, mmu-mir-130b, mmu-mir-7026, mmu-mir-1958, mmu-mir-6992, mmu-mir-6967-2, mmu-mir-8112, mmu-mir-7084, mmu-mir-7009, mmu-mir-3569, mmu-mir-207, mmu-mir-5116, mmu-mir-693, mmu-mir-7019, mmu-mir-6345, mmu-mir-103-1, mmu-mir-7079, mmu-mir-9769,
mmu-mir-5627, mmu-mir-1970b, mmu-mir-6929, mmu-mir-6516, mmu-mir-12201, mmu-mir-301b, mmu-mir-7669, mmu-mir-6371, mmu-mir-6967-1, mmu-mir-7665, mmu-mir-7029, mmu-mir-5133, mmu-mir-6907, mmu-mir-8114, mmu-mir-7116, mmu-mir-1190, mmu-mir-7682, mmu-mir-698, mmu-mir-1945, mmu-mir-5107, mmu-mir-9-2, mmu-mir-5134, mmu-mir-12188, mmu-mir-6996, mmu-mir-6942,
mmu-mir-6899, mmu-mir-7028, mmu-mir-3068, mmu-mir-6957, mmu-mir-7092, mmu-mir-7075, mmu-mir-5621, mmu-mir-103-2, mmu-mir-8098, mmu-mir-6990, mmu-mir-671, mmu-mir-5622, mmu-mir-7046, mmu-mir-6965, mmu-mir-24-1, mmu-mir-1950, mmu-mir-5125, mmu-mir-6900, mmu-mir-3572, mmu-mir-7a-1, mmu-mir-7059, mmu-mir-7082, mmu-mir-181b-1, mmu-mir-5122, mmu-mir-151,
mmu-mir-7650
